Gene set: cellular response to interleukin-4
Species: Homo sapiens
Database: Harmonizome dataset GO Biological Process Annotations 2015
Description: Any process that results in a change in state or activity of a cell (in terms of movement, secretion, enzyme production, gene expression, etc.) as a result of an interleukin-4 stimulus. (Gene Ontology, GO_0071353)
Link: http://amigo.geneontology.org/amigo/term/GO:0071353
Set type: biological process

Genes (22):
- LEF1 (lymphoid enhancer binding factor 1)
- IMPDH2 (inosine monophosphate dehydrogenase 2)
- ARG1 (arginase 1)
- TCF7 (transcription factor 7)
- PML (PML nuclear body scaffold)
- FASN (fatty acid synthase)
- HSP90AB1 (heat shock protein 90 alpha family class B member 1)
- GATA3 (GATA binding protein 3)
- ALAD (aminolevulinate dehydratase)
- CORO1A (coronin 1A)
- SHPK (sedoheptulokinase)
- XBP1 (X-box binding protein 1)
- TUBA1B (tubulin alpha 1b)
- MCM2 (minichromosome maintenance complex component 2)
- XCL1 (X-C motif chemokine ligand 1)
- HSPA5 (heat shock protein family A (Hsp70) member 5)
- IL24 (interleukin 24)
- MRC1 (mannose receptor C-type 1)
- KEAP1 (kelch like ECH associated protein 1)
- NFIL3 (nuclear factor, interleukin 3 regulated)
- RPL3 (ribosomal protein L3)
- DCSTAMP (dendrocyte expressed seven transmembrane protein)
